Organism: Homo sapiens
Source: ChEA3 tissue library, urinary
Content: genes co-expressed with the factor in samples of this tissue

Co-expressed genes (300):
CCL27, RP11-27I1.4, MRPS31P4, TSTD3P, RP11-885B4.2, RPL23AP1, SPTLC1P1, MIPEPP3, ZNF57, SMURF2P1, RP11-77K12.5, ZCCHC18, SERGEF, WASHC2FP, AC018804.6, RIOX1, AP002884.2, DEFB109D, CH17-13I23.3, NDUFV2P1, ULK4P2, AC243587.1, HMGN2P5, LA16C-306E5.2, RP1-302G2.5,
CTD-2313N18.7, RP11-403F21.4, AGAP10P, RP11-96L14.7, RP4-614O4.11, CCDC192, ZNF705EP, FAM187B2P, GLUD1P3, TEX21P, PTCHD3P1, RP11-505K9.4, ULK4P1, RPL23AP53, TEX12, AC055876.1, FAM86FP, H3P4, RP11-508N22.9, E2F4, PFN1P6, RP11-343C2.9, LGALS9DP, RFPL1, PFN1P3,
PPP1R2P1, SIGLEC22P, RP3-461F17.3, CTXN2, RP11-81A22.5, TRGV1, FAM238A, RP11-369J21.13, RP11-382B18.5, RP11-266K4.1, RP11-403P17.5, MBLAC1, RP11-193F5.4, TDH, RP5-937E21.8, AC016582.2, BMS1P7, PGBD4P3, CTD-2285G11.1, AC213203.1, RP11-402G3.5, OVCA2, RP11-402G3.3, ZNF705A, BMS1P21,
REP15, MRPL36, RPS4XP16, HCG27, SUGT1P1, GLUD1P2, PARP4P3, TRGV2, RPSAP41, ADAM21, MDP1, GPN1, PKD1L3, C1QTNF9B, IDSP1, OR52H2P, SYNJ2BP-COX16, ANTXRLP1, XX-FW81066F1.2, RP11-763B22.3, RP11-23J9.6, MRPL35P3, RP11-100G15.10, FAM86HP, PHF24,
PFN1P4, RP11-403I13.9, MISFA, NUDT7, AC131097.4, AC023908.1, RP11-795F19.5, RP11-474N8.9, RP11-23J9.7, AP003419.11, SRP54-AS1, ENPP7P1, RP11-1223D19.2, RP11-236F9.2, XXBAC-BPG181B23.6, RP11-303G3.6, RP11-123K3.4, GS1-259H13.13, RP11-506K19.1, AC090958.5, AC005779.2, BTNL10P, RP11-586K12.13, GOLGA8M, AC130709.1,
RP11-407P15.1, RP11-55J15.2, TBC1D26, DEFB109B, MBL1P, KDM8, ATE1OSP, RP11-104G3.2, BLID, AC010547.9, RP11-903H12.5, MICE, TRGV3, ST7, BMS1P4, CTC-295J13.3, HCG22, C16orf46, UCHL3, RP11-274B21.13, RP11-453E17.3, RP11-727A23.1, RP11-157L3.6, RNASE4, PPP1R2,
RP11-404P21.9, RP11-73B2.6, RP11-322E11.6, RP11-756A22.7, OR5BK1P, OR5AH1P, AC027682.1, CHMP4A, RP11-108M9.5, FAM90A1, OR52V1P, ANG, RP11-84A14.6, PFN1P8, RPS10P2, VPS11, TPTE2P3, RP3-465N24.5, STRIP1, HSFY2, RP11-119D9.4, GPR79P, IFITM4P, RP11-727A23.8, FADD,
KRTAP5-2, RP11-58C22.1, UBE2L2, ALX3, RP11-301M17.1, ZNF512, RP11-98L12.2, AC007272.3, CR848007.2, RPL23AP34, RP11-12A20.11, SPDYE18, NRN1L, PIK3R6, CYP2G1P, RP11-213G2.1, INHCAP, RP11-697N18.3, RP11-340E6.1, ZBTB32, KLRA1P, RP11-472I20.5, CYP4F25P, ADAM20P1, RNASE3,
RP11-50E11.2, PGA5, OR7E12P, ZSCAN32, TRGV5, NPPA, RPS21P4, RPL23AP64, WASHC2EP, C14orf180, OR2A1, RP13-33H18.1, SLC30A5, RP4-777O23.3, ULK4P3, TZMP1, FAM187A, NUP210P3, ZNRF2P2, AC093724.2, IGHE, CTD-2666L21.1, LMO7DN, RP11-295P9.13, YTHDF3,
GCSHP3, RP11-145E5.5, RP1-37E16.12, ZDHHC4, RAB40AL, KCNK4, INCA1, NINJ2, OR6E1P, EEF2KMT, TRBV27, RP11-848G14.2, CHRM1, RP11-1221G12.2, DEFB109A, ARSLP1, GBGT1, RP11-113D6.10, RP11-134G8.6, SMIM10L2B, RP11-244K5.6, CEP164P1, RP11-605P22.1, HMGN2P28, BMS1P12,
SAPCD1, VXN, AC004381.8, RP11-119F19.4, VMA12, RSU1P3, UBXN8, RP11-262H14.11, RP11-529I21.2, MBL3P, RPL23AP51, FAM90A2P, BRD3OS, CCDC150P1, MYOT, PRSS51, TAS2R12P, GLUD1P6, AGAP13P, NOL12, RP3-511B24.5, GPR146, LINC00674, OR7E47P, AC092835.2,
AC144568.4, CCDC196, C3orf80, RNASE2, BBOF1, ESRRAP2, RFPL3S, ANKRD62P1, TRIM26BP, ANOS2P, EEF1DP2, GJA9, RP11-214K3.25, ZBTB45P1, RP11-15H20.8, IFNWP19, HLA-J, CATSPERZ, RP5-875O13.6, ZFP90, THTPA, SHISA6, ACOT6, RPS3AP34, RP11-551L14.8

Transcription factor: ZNF174 (zinc finger protein 174)
